Organism: Rattus norvegicus
Source: Gene Ontology annotations
Aspect: biological process
Evidence codes: ISO sequence orthology; ISS sequence or structural similarity

Genes annotated directly (1):
- Ripor2 (RHO family interacting cell polarization regulator 2): involved in, ISS; ISO

GO term: negative regulation of protein localization to cell leading edge
Any process that stops, prevents or reduces the frequency, rate or extent of protein localization to cell leading edge.
Identifier: GO:1905872
Synonyms: down regulation of protein localisation in cell leading edge; down regulation of protein localisation to cell leading edge; down regulation of protein localization in cell leading edge; down regulation of protein localization to cell leading edge; down-regulation of protein localisation in cell leading edge; down-regulation of protein localisation to cell leading edge
Parent terms: is a negative regulation of protein localization; is a regulation of protein localization to cell leading edge
Regulates: negatively regulates protein localization to cell leading edge
